familial febrile seizures 2
Rattus norvegicus, Alliance of Genome Resources disease annotations

A familial febrile seizures that has material basis in variation in a region on chromosome 19p13.3.

Identifier: DOID:0111310
Synonyms: familial febrile convulsions 2; FEB2; HCN2-RELATED CONDITION; HCN2 RELATED DISORDER
Parent terms: is a familial febrile seizures
Evidence codes: IEA electronic annotation

Associated genes (1):
- Hcn2 (hyperpolarization activated cyclic nucleotide gated potassium and sodium channel 2): implicated via orthology, IEA based on HCN2 (Hsa)
